# NK T cell proliferation

Organism: Homo sapiens
Source: Gene Ontology annotations
Aspect: biological process
Evidence codes: IEA electronic annotation; ISS sequence or structural similarity

The expansion of a NK T cell population by cell division.

Genes annotated directly (1):
- ELF4 (E74 like ETS transcription factor 4): involved in, ISS; IEA

Identifier: GO:0001866
Synonyms: natural killer T cell proliferation; natural T cell proliferation; NK T lymphocyte proliferation; NK T-cell proliferation; NK T-lymphocyte proliferation; NKT cell proliferation
Parent terms: is a alpha-beta T cell proliferation; is a NK T cell activation
